Cell type: Somatotropes, Pituitary
Species: Rattus norvegicus
Database: singleCellBase
Papers: Cell Type- and Sex-DependentTranscriptome Profiles of RatAnterior Pituitary Cells
Tissue: Pituitary

Markers, PMID 31620083 (5):
Uchl1, Chgb, Resp18, Scg2, Gh1
